# toy (twin of eyeless)

Organism: Drosophila melanogaster
Source: TFLink, small-scale evidence

Targets (3):
- ato (atonal): electrophoretic mobility shift assay [REDfly]; PMID 20965965, 17108002
- ey (eyeless): electrophoretic mobility shift assay [REDfly]; PMID 10198632, 20965965
- so (sine oculis): DNase I footprinting,affinity technology,inferred by curator,one hybrid [ORegAnno,REDfly]; PMID 20965965, 26578589, 22037703, 11830564
